GO term: nucleoside phosphate metabolic process
Species: Sus scrofa
Database: Gene Ontology annotations
Description: The chemical reactions and pathways involving any phosphorylated nucleoside.
Identifier: GO:0006753
Synonyms: nucleoside phosphate metabolism
Parent terms: is a organophosphate metabolic process; is a nucleobase-containing small molecule metabolic process
Child terms with annotated genes: acyl-CoA metabolic process (68); nucleotide metabolic process (268); nucleoside monophosphate metabolic process (58); nucleoside diphosphate metabolic process (50); purine nucleoside triphosphate metabolic process (101); pyrimidine nucleoside triphosphate metabolic process (24); nucleotide-sugar metabolic process (38); coenzyme A metabolic process (16); nucleoside bisphosphate metabolic process (8); nucleoside phosphate catabolic process (88); nucleoside phosphate biosynthetic process (206)
Aspect: biological process
Further genes annotated only to more specific terms: 384
Evidence codes: IBA biological aspect of ancestor; IEA electronic annotation

Genes annotated directly (3):
- NME1 (NME/NM23 nucleoside diphosphate kinase 1): involved in, IEA
- NUDT5 (nudix hydrolase 5): involved in, IBA
- NUDT14 (nudix hydrolase 14): involved in, IBA
